neutrophil-mediated killing of symbiont cell
Homo sapiens, Gene Ontology annotations

The directed killing of a symbiont target cell by a neutrophil. The symbiont is defined as the smaller of the organisms involved in a symbiotic interaction.

Identifier: GO:0070943
Synonyms: neutrophil mediated killing of symbiont cell
Parent terms: is a killing of cells of another organism; is a neutrophil mediated cytotoxicity
Child terms with annotated genes: neutrophil-mediated killing of bacterium (7); neutrophil-mediated killing of fungus (3)
Aspect: biological process
Evidence codes: IDA direct assay

Genes annotated directly (3):
- MPO (myeloperoxidase): involved in, IDA PMID:17438335; IDA PMID:22131345
- CTSG (cathepsin G): involved in, IDA PMID:2116408
- ELANE (elastase, neutrophil expressed): involved in, IDA PMID:29306874

Further genes annotated to more specific terms (6):
ARG1, F2, PCYOX1L, AZU1, DAO, TREM1
